Set: AML unique
Species: Homo sapiens
Database: Enrichr library Enrichr Users Contributed Lists 2020
Set type: gene lists contributed by users
Resource: https://maayanlab.cloud/Enrichr

Genes (840):
GSTM1, ANKHD1, MTHFD1, TAF1D, TSLIG3A, STK38, PRPF40A, FERMT3, FABP5P3, RPS27A, LAPTM5, EIF4G2, BTF3L4, GABPB2, JADE1, HCFC1, IL16, GPAT3, HS1BP3, HMGN5, CWC25, SELPLG, LTA4H, RBM43, LUC7L3,
PSD4, TUBA1B, TMTC4, USP40, CHSY1, PIGC, STOM, PTPN7, GTF3C2, HHIPL2, DOCK4, DOK1, XKR8, EIF3K, PHB2, EGLN1, TAPBP, AAMP, RYR1, HUWE1, SLC19A1, SDHAF1, LAMTOR1, SH3PXD2B, ATP1B3,
CKAP4, CHD7, ALDH1B1, BAMBI, RWDD1, CLTC, OTULIN, GSTM5, EIF2B2, ALDH2, FOXO1, TSLIG3B, RNPEP, USP34, RIPK3, RGS19, MEX3B, CD63, MRPL51, WDR43, GART, CTSS, COA5, CTSB, MDM4,
ERLIN2, KCNAB2, EIF2AK3, CD27, TIPIN, TIMELESS, BEND7, CNPPD1, NUDT3, LPXN, TRPS1, CSTB, HES1, ORC3, LRRC8D, CXCR4, CYB561D1, DMPK, MBNL2, ADPRH, REC8, MRPL50, GJD4, NFU1, MAVS,
HSPA2, SLC3A1, ITGB7, ST13, GAPT, UBE2Q1, SLA, UBE2S, FARSB, BCL7A, RHOB, POLR3H, BAG3, FAM162A, EZH2, ENGASE, PML, SLC4A1AP, JAK1, POLRMT, MOCOS, TMEM18, P4HA1, CARHSP1, TUBA4A,
TUBGCP5, SYNJ1, WAC, UBAP1, LZTS2, PRKAR2A, EVI5, COLGALT1, TMEM147, RRM1, RCN2, PDPK2P, FASTK, ST13P5, KCNK12, TMEM268, PNN, SDC1, CCND1, VCP, DPP8, CISH, CSPP1, NYNRIN, REEP5,
IKZF1, PSME4, YIF1A, GNAS, LAPTM4A, UBR4, DOCK10, PRELID3B, STAT5A, PDXK, CELF2, SMPDL3B, MRPL15, CCNI, FAM185A, UCP1, MATN4, COX7A2L, LIPT1, SMURF2, RRS1, CCDC116, EMG1, NPLOC4, MAK16,
SP140, BLVRB, CD180, PAK1, SURF2, MANEA, CHKB, UBXN2B, MCM2, AKAP9, GBP7, B4GALT5, IL13RA1, KMT2C, UPF2, TIGAR, IPO9, ENAH, RRP1B, ACLY, NGDN, MGAM, EHD4, RPL21, EBNA1BP2,
CPB2, YDJC, DNAJC16, DAB2, UTRN, YWHAG, KIF9, RPL37, EPM2A, DDAH2, SLC4A8, ETNK1, TUBB4B, PPP1R14B, IRX5, ERC1, CSNK1A1, PSMD7, AKT1, MSANTD1, UBN1, ACSL5, CCT2, SHMT2, LYAR,
XYLT2, CCDC34, CD47, PPID, SS18, CUL2, PSMG2, FERMT2, SEMA4C, GM2A, DSTN, PDLIM7, HOMER2, ROPN1L, METTL21A, GRPEL2, NDUFAF1, TEX14, ECM2, FKTN, PLEKHG1, UBTD2, RBM27, AHCYL1, TEFM,
TMEM54, UCK2, TFG, TMEM97, ZYX, BYSL, TFEC, TOP2A, KDM2B, TKT, CDK5R1, RASL11A, PIGW, EIF3F, UBAP2L, DNMT3L, PROCR, DNAJA3, SPOPL, RAE1, KTI12, FNIP1, DDX56, TMX4, RRAD,
ZSCAN22, UAP1L1, PGS1, F2R, SMC1A, EID1, RPL23, TMEM234, PTBP3, SCAMP1, MRPL12, SEH1L, SRP14, MRPL19, LARP4B, EMILIN2, SNRNP70, SPARC, UBAP2, FAM171B, CSE1L, SNRPB, KIF27, PM20D2, MCM6,
MPP1, HAUS8, PCTP, PLXNA1, CHEK2, CPEB2, APBB1IP, FBXL12, DYRK2, SH2D5, CD40, ELAC2, GGNBP2, CLK4, AMIGO3, ANGPTL2, ARF6, CCDC86, ANKHD1-EIF4EBP3, EPHA2, ERRFI1, TECR, CDC42, SNX2, ARL5B,
C1GALT1C1, NUP155, AP1S2, MRPS2, ORAI1, UNKL, GMNN, FAM78A, RBM38, SNX19, DNAJA1, ELOB, HECTD1, PTPN6, NACA, MPHOSPH6, GIPC1, PER1, MRPS17, TBC1D2B, SLC25A12, ZDHHC5, USP22, LZTFL1, KAT2A,
RPL27A, EXD2, RSF1, POLR2E, DAND5, DUSP12, DUT, IL17RA, CNPY2, BUD13, CHMP6, DUSP16, MNMIP1, NSUN2, NIPBL, INPP5D, ZDHHC20, P2RX7, CCZ1B, CYTH3, KCNA3, GBP4, SLC16A6, ITM2C, EFCAB11,
RPL4, POP1, SCPEP1, PTCD2, PTTG1IP, TRPM6, YARS2, KLF2, ABCE1, LYL1, HERC2, VPS37B, USP12, MED21, AKR1A1, SLC39A7, MAML3, SOCS3, EMC6, CTSD, TTLL13, NECAP2, NOC2L, JUP, DGKD,
FBXO21, LSM2, TSEN2, CD200R1, PELI1, MPST, IRF5, BRD9, CLK3, FNDC3A, FARSA, PSMG3, GEMIN7, RHOA, CD200R1L, DND1, NSD3, ATOX1, FBXO11, CELF4, ASCC3, CALR, DENND2D, PARP1, GSR,
SETX, POLR3D, PPP2R2D, GCFC2, SP2, PUS7, MILR1, DGUOK, PTK2B, MAFK, ID3, QSOX1, HK2, DTX3L, ERCC6L2, UBA5, DNMT1, VCAN, DHRS13, CD36, NDEL1, P2RY14, DMXL2, PGP, RHOJ,
ATXN7L3, NRXN2, RAB5C, AHNAK, WDR4, SAE1, IQGAP1, C3AR1, PDIA3, NPM1, CCT3, FUS, LRRC24, EFNB2, ROMO1, PDLIM1, ALG6, MIEN1, SMIM7, CHCHD4, MYO1H, RTN4, ACOX1, AHCYL2, IRX3,
PXN, FAM3C, HNRNPU, SRM, DEDD2, PRRC2C, WDR77, SETSIP, NUP210L, AKAP8L, TADA2A, DNAJC24, CENPB, RCC2, SF3B3, CYTH1, CPLX1, DCTD, ITPRIPL2, MZF1, CDK17, ZMYM2, ATG2A, ESM1, UGCG,
TOMM5, CATSPER4, SNX18, SLC47A2, RABGAP1L, SFXN1, CHAC1, PYGM, SRSF9, ERG, RGS1, G3BP1, ST13P4, COPA, JKAMP, TLR1, DCAF7, PPM1G, TMED9, RPS27L, STARD7, GRK4, SDHC, INPP5A, ATP6V1A,
ANXA5, EPB41L5, CENPM, BCL6, MTURN, DBI, GATB, EIF3E, CCND3, CD300LB, TMEM236, TCF4, P4HA3, TMEM9B, SLC46A3, REST, EML4, CPEB3, EIF4G1, BNIP2, PDHA1, CSNK1G2, ACP5, SLC17A5, CD48,
PCYT1A, USE1, GPR137C, EOGT, SYNE3, BAG1, BRIP1, SMARCD2, POU5F2, RBM17, CCND2, EEF1A1P5, GRHL1, BIN1, ATXN2L, HSD17B7, FBXL14, ADRB2, IMP3, GNA13, TCP11L2, INSIG1, TSPYL1, KIF5A, DNAJC15,
FABP5, MYBBP1A, RASSF5, CPE, BIRC2, REL, FLI1, NIM1K, PUM3, SSR4, TBC1D23, LRRC17, LSM14A, ECHS1, BUB3, C1QBP, TIMM9, SHISA4, TXNRD1, UBR2, PRDM11, ACTR8, TARDBP, CYP1A2, CSK,
PYCARD, AGFG1, HIF1A, PLCB1, SIRAL2, ATP2A2, HERPUD2, NUDCD2, NR0B2, ATXN7L3B, ADAMTS6, YTHDC1, ITGA2B, UNC93B1, UBALD2, OLFM4, PDS5A, CPTP, PAFAH1B2, SPI1, LBR, DYNLL2, NOLC1, PELO, DNAJC10,
CFAP36, PLA2G15, TSPYL6, ARGLU1, CCZ1, RAN, DHRS11, ODC1, RASSF4, PLPP6, IGIP, RSL1D1, VRK2, RNF223, SAPCD2, ZBTB33, SERF2, STARD8, LAMP1, SLC47A1, ULK1, SLIRP, PDPK1, ZFAND6, GAB3,
TLE4, IFFO2, NAGPA, GAS7, PPP2R1B, PTGR1, DKC1, TCEAL9, IRF4, SEMA6A, CLTA, CNOT11, FSTL1, PHF13, NACAD, LRRC58, CLN3, PRMT6, FGD6, UTP3, RPIA, ARPC5L, SOCS2, KCMF1, SPRED3,
ATG14, TMOD3, PTAFR, NCBP1, PQBP1, RRAGA, COMMD2, SIAH2, SDAD1, TPPP3, ORC5, IFT20, GRAMD1C, PTP4A1, EIF4H, WWTR1, EDN1, RFTN1, RPL38, CAMKK1, MAFF, CABLES1, F7, EEF1A1, PVR,
PIH1D2, BTBD7, SERINC3, NUB1, OMA1, CYTH2, MYLK, JADE2, SP140L, WDR11, VSIR, PATZ1, SLC43A2, TMCC3, KLF4, SRSF1, SPC25, KLHL5, ADO, RAB32, DNAJB14, RAB24, MYBL1, POGZ, MRFAP1,
LAMP2, PNPLA2, VMA22, NCKAP1, RPP14, FURIN, PKN2, CNNM2, FGD5, LSM10, CRELD2, DUSP8, PFDN5, COQ10B, ESRRA, PCBP1, IK, FASTKD2, NINJ1, GRN, S100A1, NUCB2, LAX1, ARHGAP11A, GNPAT,
NAPA, SNHG3, SRSF3, PSME3, TIMM17A, HERPUD1, STK40, ARIH2, DUSP2, EPG5, APEX1, FAM193A, SIRPA, SET, UBASH3A, CEP192, RNH1, RARA, MRPL17, MXRA7, PSKH1, MTDH, RAB34, MINPP1, BET1L,
NRM, CPSF2, RAPGEF6, TRUB2, HNRNPH1, PAPOLA, IRS2, GADD45GIP1, MCM3AP, PAIP2, SPTAN1, IFT80, PEX13, GNAQ, LEMD3, MRPL16, GPNMB, LIMD1, SNRPD1, CAST, CLPTM1L, CCT6A, EMC8, SLC35G1, PIK3CD,
LZIC, SMAD7, PRNP, RTN4IP1, ZC3H8, MRFAP1L1, NTNG1, PSMD4, LCK, PPARGC1B, RAB14, CHRAC1, TOR1AIP2, OVOL2, EXOSC9, NAGA, USF2, PRRX2, RXRA, S100A4, SPRY2, TSN, SLC35C1, MANF, LGALS1,
NUP85, HTT, SEC61A1, RIPK2, NOL4L, ZDHHC21, TNFRSF1A, RANBP2, ATIC, TM9SF3, ASB10, CDCA7L, SERBP1, BSN, CALU
